Disease: localized scleroderma
Species: Homo sapiens
Database: Alliance of Genome Resources disease annotations
Description: A term used to describe a variety of localized asymmetrical SKIN thickening that is similar to those of SYSTEMIC SCLERODERMA but without the disease features in the multiple internal organs and BLOOD VESSELS. Lesions may be characterized as patches or plaques (morphea), bands (linear), or nodules.
Identifier: DOID:8472
Synonyms: circumscribed or localised scleroderma; circumscribed or localized scleroderma; Circumscribed Scleroderma; Frontal Linear Scleroderma en Coup de Sabre; Linear Scleroderma; localised morphea
Parent terms: is a skin disease; is a scleroderma
Child terms with annotated genes: disabling pansclerotic morphea (1)
Evidence codes: IDA direct assay; IEP expression pattern

Associated genes (5):
- HGF (hepatocyte growth factor): implicated, IDA PMID:14712301
- ICAM1 (intercellular adhesion molecule 1): marker, IEP PMID:7916356
- IL13 (interleukin 13): marker, IEP PMID:12920362
- MMP1 (matrix metallopeptidase 1): implicated, IDA PMID:9804345
- TGFB1 (transforming growth factor beta 1): marker, IEP PMID:7510487

Further genes annotated to more specific terms (1):
STAT4
